Disease: Usher syndrome type 3B
Species: Danio rerio
Database: Alliance of Genome Resources disease annotations
Description: An Usher syndrome type 3 that has material basis in homozygous mutation in the HARS gene on chromosome 5q31.
Identifier: DOID:0110842
Synonyms: USH3B; Usher Syndrome, Type IIIB
Parent terms: is a Usher syndrome type 3
Evidence codes: IEA electronic annotation

Associated genes (1):
- hars (histidyl-tRNA synthetase): implicated via orthology, IEA based on HARS1 (Hsa), HTS1 (Sce)
